Set: TAF1 (part 2 of 4)
Species: Homo sapiens
Database: Harmonizome dataset ENCODE Transcription Factor Targets
Description: TAF1 RNA polymerase II, TATA box binding protein (TBP)-associated factor, 250kDa. Initiation of transcription by RNA polymerase II requires the activities of more than 70 polypeptides. The protein that coordinates these activities is the basal transcription factor TFIID, which binds to the core promoter to position the polymerase properly, serves as the scaffold for assembly of the remainder of the transcription complex, and acts as a channel for regulatory signals. TFIID is composed of the TATA-binding protein (TBP) and a group of evolutionarily conserved proteins known as TBP-associated factors or TAFs. TAFs may participate in basal transcription, serve as coactivators, function in promoter recognition or modify general transcription factors (GTFs) to facilitate complex assembly and transcription initiation. This gene encodes the largest subunit of TFIID. This subunit binds to core promoter sequences encompassing the transcription start site. It also binds to activators and other transcriptional regulators, and these interactions affect the rate of transcription initiation. This subunit contains two independent protein kinase domains at the N- and C-terminals, but also possesses acetyltransferase activity and can act as a ubiquitin-activating/conjugating enzyme. Mutations in this gene result in Dystonia 3, torsion, X-linked, a dystonia-parkinsonism disorder. Alternative splicing of this gene results in multiple transcript variants. This gene is part of a complex transcription unit (TAF1/DYT3), wherein some transcript variants share exons with TAF1 as well as additional downstream DYT3 exons. [provided by RefSeq, Oct 2013] (NCBI Entrez Gene Database, 6872)
Link: http://www.ncbi.nlm.nih.gov/gene/6872
Set type: transcription factor
Association: target gene-transcription factor associations by binding of transcription factor near transcription start site of gene
Measurement: transcription factor DNA-binding by ChIP-seq

Genes, continued:
MINDY4, MGC16275, NIFK, LINC00612, RNF141, COTL1, EPHB3, C2CD4B, OTUB2, COG6, PLIN2, FN1, PPIL4, RPH3AL, PLCD1, NUDT22, PFKL, NEXN, MYCN, ASPH, PRUNE2, CRTC1, DYSF, HIF1A-AS2, ABCA2,
ATP5MC2, GDE1, CALHM6, ACAP3, GCLM, GLRX, RMP64, PDP2, C9orf40, APOBEC3H, AP1B1, PTPRU, MIR2116, RFX5, EGFL7, LIPH, RNF43, NUCLEOLIN, PAQR8, CHSY3, ARHGAP22, MATCAP2, POLR3K, SHISAL2A, GIT1,
PLEK2, SPOUT1, KLHL12, KLB, ASB3, NUP188, CA14, CAST, HMSD, H4C2, MCMDC2, ABCF2, EGLN2, METTL2A, GALNT10, DCLRE1B, P3H1, MTMR14, BMERB1, MIR1915, CTPS1, APBA1, APOLD1, LAYN, ACRBP,
HAAO, GDPGP1, PTPN5, ORMDL3, MYZAP, H4C1, CYTH3, PSMD10, RARRES2, MIA3, CNTNAP2, IL4I1, AMOTL2, RANBP9, ABI1, MEGF10, HDAC3, ANKRD20A2P, KCNK3, KRR1, LRRC3B, NUDCD1, CDC20, ACBD4, NKTR,
HOXB2, C1orf174, TLCD3A, GLO1, PDF, CFL2, LUZP1, CR2, MIR4687, KIFC3, DDX18, PAQR4, PRDM2, LOC100133920, NECTIN2, ANXA8, PALM2AKAP2, LY6E-DT, DDX19A, CNOT8, GTF2A2, KPNA5, H4C15, CCDC83, DOK6,
MIR3180-1, NUDT16, FAIM2, MOCS3, RNF31, PRELP, TEDC1, NDRG2, GTF2A1, ACAT2, KPNA1, MAP2K1, ADCY8, ELAVL2, NXPH2, EIF4ENIF1, DNAJC4, NHEJ1, C6orf120, HSD17B14, CILK1, CLCN4, PVT1, H2BC3, MC4R,
HOXD9, LOC648691, MICOS13, MBIP, MIR144, MAGEA8, CCDC93, PYCARD, MRNIP, HSPB9, NRCAM, RIPK4, COCH, CXADR, KBTBD7, H4C8, ARID5A, MIR4281, PMS1, CEP164, ALS2, LAMC3, FAM53B, BTG3, MR1,
CAMK1, GHRL, GPC4, ASF1A, DPM1, P4HB, TLE5, LCP2, VPS50, ARIH1, ARB2A, CNEP1R1, PTDSS2, HAT1, GPATCH2L, ABCA15P, LINC02870, MIR196B, MELTF-AS1, NUMA1, ADAR, NFE2L1, NCBP1, RAB27A, NOL8,
RAD23A, NUDT5, HIBCH, MIR1292, MCM2, MIR4257, PHACTR4, HIC2, CZIB, CFAP144, RNF112, HEATR6, CD86, BAIAP2L1, CARD6, PIPOX, NDUFB6, PAK2, PLEKHA5, DSG2, DNAJC27, IZUMO2, P2RX1, ARID3A, GAREM1,
PEX26, ATG9A, IL12B, POU5F1P3, FSD1, CTTNBP2, ARL4A, BORA, MIR2110, DHX33, LENG8, CALR, IFI35, RAP1B, HFM1, GLUD2, TOGARAM1, CASP4, OIP5-AS1, NUDT3, LAMA2, IMPA2, AFTPH, EPG5, BNIP3,
ARHGEF3, PRDM11, PGM2, CPT2, ADCY9, B4GALT1, EFCAB12, DGKA, EFL1, HOOK1, MYORG, BUD13, DUX4L2, DHRSX, PLCXD1, MIR933, MKRN9P, RILPL2, CTNND2, ARMC2, CYB561D1, PYGO1, PPIP5K1, BEX2, MIR4659A,
MMACHC, OGFRL1, BMP6, ABHD4, ROBO4, RIOK1, HERC2P3, RNF38, KANSL2, CCDC159, CLCN3, ETV1, CCDC106, BAX, RNF152, GNAI1, PNP, MZB1, CENPH, MSH2, BACE1, CYP24A1, LSM10, ALG9, MIR19B2,
PSMB3, CALCRL, EIF2S3, ITFG1, TESMIN, GRP, FXR2, ADAM9, MAN1C1, CARINH, GMNC, RAI14, ARRDC3, CHMP2A, NAGLU, HSD17B7, H3C13, RNF169, MIAT, MNX1, CDK2, GOLGA8B, ACTR5, CCDC181, PTH2,
C16orf95, PCSK9, CHI3L2, MIR4323, MYLK, MOB1B, KIAA2013, AAMP, LOC339874, HEXD, IL3RA, FMC1, NOS1AP, MSRB2, PGAP1, DHX29, RAD51AP2, FST, OAS2, PFDN2, PIP4K2C, PRRG4, ATF7IP, TSLIG3A, CCNC,
CREG1, ALDH1L1, EFNA3, PRPF3, ENDOG, CACNA1S, NAP1L1, REPS1, NECAP2, MIR3692, CD63, MIR4707, RDH14, DDX6, NEK4, CYB5B, LCA5L, LINC01600, ECM1, KYNU, PLBD2, CXCR4, CENPA, MMAB, PCSK5,
RAB31, ACY3, PRRG2, ITPKC, CYP51A1, MIR941-4, KLC1, ARL4C, DHCR24, ADRB1, DACT2, COA5, MIR4750, E2F5, GNS, DARS1, CAB39L, ATXN8OS, PCP4, LEPROT, MACROD1, CR1L, ANKEF1, NOTCH3, GPR18,
LOC148709, GCH1, NCF1, ADPRM, ASB6, TMEM277P, MON1B, AGPAT4, IGF2-AS, PHAF1, AMER3, ANO4, PIK3R4, JUP, PMS2P1, NDUFS8, LOC643201, PDE3A, HBS1L, HVCN1, MND1, BNIP1, BMF, GPR160, ADAMTS12,
LACTB, MMS22L, DLG3, OAF, ANXA1, PARP1, CMTR2, KITLG, KCTD19, PPIL6, PTEN, LY9, NUP54, PABIR2, GSK3A, ELOVL7, GPAA1, ATP13A2, EPC1, JMJD7-PLA2G4B, ETNPPL, LCMT2, MLPH, FAM220A, EIF4G2,
EBAG9, ENO2, ABLIM2, ERGIC1, PINK1, IPPK, PADI2, NIPSNAP3A, GCSAM, CHMP4C, MEGF8, PCNP, ANKRD36B, HPRT1, LAPTM4B, PCSK7, MCRIP1, AHI1-DT, PPIAL4G, ASXL3, NALF1, NPHP1, PARD3, PAN3-AS1, ADCY5,
MIR4429, CBX3P2, RAD51L3-RFFL, AMZ2P1, LENG1, HCN4, MIR941-1, BCL6, ATOSB, CIAO2B, LYRM9, IL40, CHUK, CHP1, PTOV1, MIR4530, ADSS1, NMI, CERT1, LAMTOR5, RASSF8, MAGEC1, PAM, FBXO34, PTPRC,
HCCS, LINC03124, CHD2, LDHA, LYPLAL1, PACRG, ERBB3, EFNB1, GGA1, ASPNAT, DGCR2, ATP6V1B2, POLR2J, GREM1, GUSBP1, DLG2, KIZ, NCK1, DUSP13B, INTS4P1, PARP11, MPHOSPH10, CARD8-AS1, PCDHGC4, FBXW2,
LRFN3, CIAPIN1, MYO7A, GPAT3, MAP3K13, IKBKG, CECR2, MIA2, MRPL49, CYRIB, RASGRP4, PDGFD, EEF1E1, ANKRD30BL, INAFM1, ANTKMT, ENGASE, NSMCE3, MPP4, CDR2, MZT1, BTBD8, RNASE6, AKR1B1, POLR1E,
LOC100130950, C3orf18, HMGXB4, CERS1, NUDT16L1, LINC00173, PAGR1, NMT2, ADARB2-AS1, RHOJ, POLR2K, B4GALT5, LOC389033, RECK, PCM1, ABCC6, ACTR8, MTRNR2L8, C12orf43, DDX25, PLLP, FOXD4, CDC42BPG, PPFIA3, PTAFR,
ISG20, SLC61A1, MYO19, CCNA1, ELOF1, GTF3A, NUDT10, ARHGEF6, DIMT1, ARHGAP27, RIPK3, CCNK, ACOT8, IL7, LOC285074, GOLGA6A, N4BP3, MARK1, EHD1, DUSP18, NEU4, CATSPERD, CAPN10, LOC93622, EEF1DP3,
ZNG1E, LHPP, CPED1, RNF121, ELF4, HEMK2, IDUA, PIP5KL1, BBIP1, CD70, ANKMY2, GEMIN6, KCNMB2, HBE1, PTGR2, NECTIN1, POLDIP2, C14orf93, GLI4, CPEB1, CLBA1, MIR3621, ECI1, MIR339, MGAT5,
RGMA, PIP5K1B, COX6C, DYDC1, CIBAR1, AGO2, ARHGAP4, KIAA1958, PPP3CA-DT, MB21D2, EZH1, GFPT1, PRDM4, GTF2B, LOC100288069, MFN2, NOC2L, ETS1, PLPPR4, NOCT, CCDC18, GAL3ST3, EXOC3, DARS2, FANCG,
MAGT1, ADCY3, KGD4, LOC388553, PLIN3, MIR2682, RAB33B, POM121, KIF21B, CDKN1B, CAAP1, PIGB, GLP1R, CYBA, CLP1, CDRT15P2, DET1, HIGD1A, FLJ42351, PCDHB8, COL9A3, LTAP1, EIF1AX, RNF150, CD81,
MAK16, CLDN9, LRP1, PTHLH, GHR, MGST3, IFI27L2, ATP6V0E2, MROH1, REREP3, EPS8L3, PPP1R1A, ARHGAP12, JHY, MTRNR2L4, CCAR2, CIB1, LMX1B, GSTM2, PHYHD1, DNAJB11, PROSER1, CAVIN3, RBMY1A1, ANKFY1,
RHAG, COL24A1, ARMH1, KCTD18, FGFR1OP2, BAZ2A, IQUB, JUNB, FBXW8, GAS2L1, RBM15, GSTO2, MIF4GD, SNHG29, ERCC1, MUL1, RANBP17, DTX4, FOXO3B, RALBP1, ADAMTS16, GPRASP1, FOXN2, PRMT8, ETF1,
INSL4, CSNK1G1, CHST3, MRM3, RASA1, AJUBA, MIR3689E, MAGEB10, ALDOC, ATXN2, SELENOI, NOL4L, ZNF875, HOXC4, IL4R, GTPBP1, BCAT2, MIR31HG, CTSV, FNTA, MRPL42, GFM1, EPAS1, OXCT1, MED18,
LINGO1, PFKM, PSMC5, JOSD1, MIR1208, B3GALNT1, PRKCZ, PRRC1, HAUS4, LOC100507334, LRRC17, DTWD1, RARRES1, CRYZL1, NFE2L3, LOC644656, DYRK1A, MEIOC, CPNE1, CCND2, PROS1, MANSC1, MACC1, PROM1, MSI1,
BABAM1, RNH1, PHLDA1, PRIM1, EIF4E3, RTL5, DUSP26, ADGRD2, GIMAP6, HACD1, RNPS1, RHCG, H3C11, HEATR5B, CROCC, GMFB, PAXX, DPY19L3, LINC02249, TEPSIN, NKAP, PDK2, FAM86DP, LRRC61, PLIN5,
PLA2G12A, LRRC47, IFITM3, SHTN1, MIR4492, DPYSL3, LOC646762, FANCF, GARIN5A, PLCB2, CNNM4, MRPL51, OPHN1, EEF1B2, PRPF40A, MRI1, METTL18, SHISAL2B, ADAMTS10, MAOA, MIR628, CCDC149, LOC554206, ARPC5L, GPR27,
EIF2B5, NCAPG, MLEC, PLPBP, GRIA2, ANAPC16, LOC100505549, GXYLT1, PRDX6, COMTD1, EEF1A1, PLXNB1, MAZ, VCF1, NAGPA, BAG4, AMER1, DNTTIP2, FAM86EP, ARHGEF12, CIRBP-AS1, INKA2, LRRC26, MTFR1, ABCG2,
ROCK1P1, MIXL1, CNST, LOC100132891, NUDT4, TASOR2, FABP3, HMGN2, CNPY3, KLF6, KATNBL1, LOC728819, MIR4529, MTFMT, KIAA1549, MRPL19, FFAR1, DACH2, CCDC60, RAB10, HNRNPUL2-BSCL2, CETN4P, RFX7, FBXO10, ARHGEF10,
CHRNB2, METTL26, PPP2R1B, MIR4520-1, NFKBIB, DLG1, GYS1, PARP10, COMMD5, MIR125B1, PTPRN, COL18A1, RELCH, RABL6, NXPH1, HEXA-AS1, CUTA, MIRLET7BHG, KLHL31, HDGF, PPP3CB, NFKBIA, H2AC14, KIFAP3, NEURL2,
MORN3, NEMF, LOC100131289, IFI16, MYO5C, TMEM121B, INPP5K, ARL6IP6, ARHGEF39, BRAF, DZIP3, METTL8, ANXA11, CA9, DDX59, COL6A1, GPAT4, LUC7L3, CFAP91, PAXIP1, RIPK2, DHRS7, PVALEF, COG1, POLR2F,
C4orf46, RNF32-DT, MELK, FTSJ3, MIR4777, LZTS3, DCTN2, PUF60, LIM2, MAN1A2, HAGH, IAH1, DCTN1, CDC5L, AKIRIN2, MED12L, CASC3, COX18, INSR, KRT19P2, PLK5, PLCG1, DCAF5, RP2, COPS2,
MAP1B, MIR611, ACAD8, INTS12, KLHL36, RCC1, LOC100507377, NR6A1, GNB2, KANK2, MIR3157, CCT6B, CPNE7, FMO5, PRKCE, HIVEP1, MIR1245B, PRRT2, LOC100128531, ODF2L, PNPT1, NAPA, NOXA1, LOC100289495, CDCA8,
NMRAL1, HYAL2, MED26, JAKMIP2, FZD2, HOMER2, KRT17, OTUD6B, ASB9, CES1, NANOG, PDIA5, GFM2, FHOD3, CD69, CHRFAM7A, C1orf74, RBM12B, PGLS, ELP1, GRB2, FGD2, TMT1B, EBF3, FAHD2B,
RACK1, EML1, PLEKHA8P1, ODR4, BRWD3, DDIT4L, DRAP1, MIR4513, CUL1, LPIN1, NUP98, NAB2, GNPAT, LINC03040, EBF4, PGBD1, ADORA3, RAET1L, PIAS4, KNL1, FGF14-IT1, PKM, KEAP1, MAN2B2, NEAT1,
CBY3, TMEM272, GREB1L, GAPDH, LOC100132352, GAS1, HSPE1-MOB4, DDX43, NUBP1, ARHGEF26, RBM41, CCDC88B, DLG4, ISM2, OSER1, ATP1A3, HAND1, FRRS1, LOC645752, GUK1, IFRD2, IL6R, GJC3, HTATIP2, MAX,
RBPMS2, P4HA2, PTPDC1, MOSMO, ABCA11P, CRKL, CCDC124, APBB1IP, MPP2, CCPG1, SACK1H, CCNG2, LRRK2, KLHDC1, LGALS3, MEIS2, NCOR2, APOBEC3B, PCDHA10, INO80, ME1, KIRREL3, BEX1, HNRNPUL2, REXO4,
LOC613037, NKX3-1, ABCG1, EFEMP1, CCDC69, NTNG2, POLR1C, GABBR2, LOC100093631, CREB3, DRC3, PACSIN1, HUWE1, LCAT, LINC00339, RAPGEF6, BAGE5, MLX, NLK, INTS8, CSPG4, CEP120, DMRT2, CASTOR3P, TMEM132E-DT,
TASL, CEMIP, MIR3199-2, LIG1, LOC100499484, FBXL7, PAPPA, NFIL3, LOC100499489, PRKD1, KLHDC2, ARHGAP15, GPSM2, RANBP1, DUSP2, COX10, DNASE1L1, ADGRG6, EMP1, RIMS2, ABCC5, NRXN2, KCNK13, ASB8, IGFBP1,
FGD1, HTR1E, ITLN2, MIR4663, PKIB, FOXB1, ERLEC1, POGLUT3, CHST6, APBB1, RNF20, PATL1, GNAL, LIMCH1, AQP7P1, GTF2H2B, BRINP2, FAM20A, PICSAR, HILPDA, PTRH1, ALG11, DDX56, PDSS2, CAMTA1,
FA2H, RNF32, MN1, HTR5A, BRWD1, CDK1, CDK14, LYRM7, MTM1, MAFK, ANAPC7, AFAP1L2, CCNO, MIR4449, BCL2A1, NPHP3, KPNA6, ADAM15, ERCC2, PACSIN3, PPM1G, MACF1, NPTX1, MIR34B, LILRB1,
PDGFRA, RNF145, OGDH, AHCYL2, KCNMB1, ACAD10, JPX, MDK, FZD10, RAD21-AS1, INTS7, DNAH11, MIR941-2, NCAPH2, HNF4A, KTN1, DEAF1, KDM7A, LOC100499194, ACTR3C, CXorf58, RAP2B, RELN, KREMEN1, AKT1,
DHRS4L2, MMP23B, RBKS, RASAL3, BEND6, AIM2, P2RY2, NGDN, CDKAL1, RAP1GAP, KLHL32, RAMAC, PLEKHM2, SPMIP3, ENPP1, PCMT1, NEIL1, KRT16P2, COQ9, RAD51B, SELENOH, CFLAR, C2CD2L, BST1, KTN1-AS1,
H2BC26, KIAA1143, CTSF, SPMIP4, MYLK3, NAT10, CNNM1, GAS5, CDC26, GPATCH8, KRT19, MISP, G6PC1, DDX21, NCKIPSD, AGPS, MAPK12, SLF2, PRDX3, IGHMBP2, CDC20B, DNAJC10, MRPS22, ARL6IP5, ESD,
ERICH5, LMBR1, METTL9, CFAP161, HNRNPA1P10, MAP4K4, MRPL15, PMM1, ERI3, CDC14B, NCDN, COPRS, IGFBP3, MAL2, MRPL17, CUL2, DPH7, OSBPL6, PHF6, P2RX6, H4C16, RETSAT, HMGCL, DDAH2, HCFC2,
LOXL1, CFL1P1, METTL2B, CBFA2T2, GEM, KLHL28, EPB41L4A, RBSN, EXOG, GAK, NPTXR, PPP2R3A, ARK2N, AK5, NSUN4, CADPS2, LPIN3, ATR, CEP192, LOC339803, RNASEK, RIMBP3C, PHGDH, LRCH4, EIF4EBP2,
ABHD11, GREM2, HAUS1, MIR4727, EEF1AKMT2, MYB, MRPL52, MTERF4, PRR14L, NUDC, CPSF2, PHF20, HNRNPA1, PFKP, ANKRD20A4P, GK, GLB1L, ARHGEF35, PRPF39, LOC100130992, IRAG1-AS1, GPR107, ALG14, MKS1, RASAL2,
DNAJC3, PCED1A, CDH1, KRT7, RFXANK, BMP2K, MTHFR, CISD1, IL2RG, RASGRF1, ADRA2C, GSR, CXCL6, PLAUR, MEA1, PTPN2, NSA2, ART5, KCNC2, KCTD17, KCNC3, CES3, EIF5A2, PSTPIP1, NELFA,
EHBP1L1, MIR193B, FBF1, EIF6, MOCS2, CLPTM1, INTS9, PDIA4, PNMA6B, PSPC1, DOCK8, DDX42, ACP1, DHX37, TRIR, GLRB, FCHO2, KCNQ5, RAB40C, COASY, DDB2, GAL, AP5M1, GMEB2, LRRN1,
PHAX, MIR146B, FLJ22184, ARID4A, EIF1B, IL15, CLDND1, TIMM29, BIRC6, RGS14, DGLUCY, APOM, PPP4R2, ALDH3A1, CLDN1, CCL5, INPP5E, CD276, MRE11, DPH2, RORC, RNF19B, H1-4, CASP8AP2, LRRC4B,
NUP42, DMAC2, MEGF11, RIT1, KRT3, ERVMER34-1, MRPS2, MCTS2, CIROZ, MIR4500HG, CDK5RAP3, MRPS16, MIR22, TIMCC, DOK2, NCOA7, ZNG1C, AP5S1, KAT8, ABCE1, CHCHD4, C22orf23, CRADD, ASB1, AKT2,
HSPA2, BUB3, CCDC9, LRRC27, DNMT3B, DDX47, FBLN1, FLI1, CDC16, BCLAF1, MRPS18C, LOC100130451, CSRP2, CRIP2, KCNE4, HOTTIP, ANKRD17, HSPB8, PTPN3, CD55, KLHL5, ORAI2, ADGRG1, OBI1, LINC00115,
NBEAL1, DAB1, KCMF1, MFSD6, RGS16, ABHD17C, ALDH2, PTGR1, HPD, KLF8, MEF2A, PBX2, AFG1L, DLL1, GRHPR, DEPDC4, ABI2, NDUFS3, DPP9, PPP1R3G, CENPP, EMC2, GPX8, CCNI, EP400P1,
LRRK1, GGN, MDGA1, AKAP13, LOC100128239, PSEN2, PPFIA2, MPP3, NEURL1B, POLA1, LOXL3, CPNE4, PIP5K1C, NPR3, PSMC3, C17orf100, MIR1207, DIAPH3, MOB3C, PCBP1, AIMP2, NDUFB2, ANKRD28, LOC388942, FAM162A,
GTF3C1, PLPPR2, MGLL, OVOL2, FAM110A, MSH3, RMND1, EAPP, MIR3184, POMT1, ADGRA2, FAM131A, PEA15, ADAT3, NAE1, CCNB1, MSN, ACAP1, HELLS, PLS1, RAB1A, GOLGA5, ING4, PRORP, GALR3,
PHF21A, NOL6, DCAF7, BCL7A, HAP1, GDF5, RNU4ATAC, JAG1, PLCD4, MSL3B, IER5, PLA2G4C, NUDT7, GABPA, ARID2, PXMP4, NUP88, CLEC2D, NPAS2, CNOT11, RAB5B, MORF4L1, PRDX1, TAFA4, GPC3,
RAN, PLAG1, ORAI3, CARD19, BHLHE41, ADD1, CLCC1, ADPRH, GORASP1, NHLRC1, SLC33A2, MIR143, ABHD14A-ACY1, FEM1B, PLPP6, PAIP1, MYLK-AS1, RFC4, LSS, LHX1, HECTD1, EPN1, NCKAP5, CAV2, KDM5B,
FOXH1, ATG13, AKR7L, FAM171A1, MIR199A2, NEGR1, HSD52, CTSLP2, IFT122, ETV6, CFAP69, NPAT, ARFGAP2, IQCH, CTSA, LINC01194, COPS9, CEP290, ATP2A1, MKI67, EMX2, HDAC11, GCLC, LARP1B, AKAP8L,
LOC642361, HAPSTR1, CTDNEP1, COL1A2, MIR3165, ADCY6, RNF126, PCSK6, IL12A, NOP14, FIZ1, H3C15, POLR2B, PGAM1, AKR1E2, PRKRA, MIR484, MDH1, ADGRV1, ASIC2, LSG1, IFT22, CTNNA2, HACL2, HAX1,
CCN2, NEK1, H2AC25, CARF, LSR, NLRX1, RNF122, ARHGEF7, NXT1, HIP1R, BPHL, MYCBP2, LOC100505622, PLEKHG1, PDK1, EHD3, LY6K, COL19A1, NAPG, AK9, ATRX, MYCNOS, LRP12, CDK13, OSBPL7,
PBK, KHK, ABHD2, FAM149B1, CAMK1G, PRR5-ARHGAP8, ARHGAP26, FBXW7, ADNP2, ESCO1, CC2D2A, MIR449C, DNAAF19, RHEB, PNPLA8, IER5L, HEMK1, NUDT6, MGC12916, PRDX5, PSME2, OPRL1, GTF3C6, MKRN2, FAM66E,
C1GALT1C1, HOXC5, PHB1, CFAP418, ANKRD13A, MDP1, CEP250, AP2A2, PTK2, NCOA4, DGAT2, MINDY1, IGFBP6, GPRASP3, CCNH, DUSP9, GPX2, DUSP5, PDCD4, FICD, PRRT1, ICOSLG, ATRN, NF1, AANAT,
C19orf12, HYAL3, ADA, KIF26B, CTCFL, AOPEP, CNOT10, FNIP1, MESD, HOXC6, CDH3, PPM1F, GPHA2, CANT1, CBLN3, COL26A1, MPPED2, HTRA3, FOXF1, IRX5, EFCAB10, LRAT, A1BG, MDN1, DUSP22,
SLC75A1, KIF15, HSF1, PLAC8, LOX, PPCS, KRABD4, DPEP3, CPNE9, DOCK10, CIRSR, NAT14, GON7, RHOB, ABITRAM, ANKRD33B, TENT5A, LINC00574, H2AC12, RGS10, CISH, ARHGAP17, RGS22, BRD3, EP300,
EML2, MRPL58, MIR503, PARP16, DLL4, PRR20C, BSN-DT, EIF3B, CKS1B, DPP7, EML5, ARPC2, PTH2R, CYP46A1, NAP1L5, MGAT4A, DENND2C, DNAAF5, CCNL2, ATAD2, PNPO, CTSL, FMNL2, PCDH10, MCF2L2,
DLGAP1, MIR301B, EXO1, MTRNR2L10, PITX3, CTC1, QTRT1, NR4A2, ROR2, CRNDE, ANKRD6, CBX1, EYA3, MMD, DCTN5, ALG5, PPWD1, PJVK, EBF1, EPHB6, ITGA5, COL6A2, CRACR2B, CSF2RA, PRDX2,
ACY1, CPT1A, PRKDC, MRPL1, CCDC6, CD3D, APBB3, DAPK3, CWF19L1, DEMA1, CNTNAP3B, GBP4, GALNT12, MGP, GTPBP4, CCDC169-SOHLH2, LOC644172, BORCS7-ASMT, CTSD, MEF2B, PROCA1, MTARC1, DIPK1B, LOC644961, CTNNBL1,
ERVK13-1, PODXL, MIR4453HG, REPIN1, AUNIP, DCAF17, KBTBD4, F2RL2, H4C4, MAP3K12, FREM2, LOC100132215, AXL, PEX10, DHRS11, APOBEC3F, PIMREG, DNHD1, LMTK2, RFX2, RND1, FLVCR2, ALDOA, NIBAN3, HMCES,
PHOX2A, POLR3H, RNF115, ECHS1, CREBBP, NOC3L, CLDN23, HCG11, MXRA7, DNAJA3, PIK3R6, CBR3, NDUFB10, AIFM1, FAM157B, CARD9, POLR1G, ELK1, IKZF4, ATG10, MYL6, HCAR2, CALCB, ELL, CS,
RUBCN, MSL3, MORC3, KLF5, PHKA1, GDNF, CHAF1B, CD79A, MCF2L, PODXL2, OSM, CYCS, GATM, EAF1, CTDSPL, AGBL2, NONO, EXOSC1, CBX3, AAAS, ELAVL3, RBP5, RNF181, RBM38, MIR3189,
PKIG, FOXD3, IQGAP2, AZGP1, ASH2L, ANKRD27, APOBR, GPR158, GSAP, ERI2, MXD3, MPV17L2, ASAP1, ECHDC1, GDA, BRI3BP, MAU2, INVS, GIMAP1-GIMAP5, NRADDP, H2BC5, LOC100289230, FRS2, NDUFB5, JMJD1C,
LCN15, C3orf62, ITGA6, MICU1, FAM161B, COXFA4L2, NUDCD2, INPP5D, KXD1, CHMP5, RADIL, EIF2A, ATF7, FOXC2, PPP5C, PPP3CA, GALNT13, LOC284648, ATPAF2, TLCD3B, POMK, BCAP29, L3MBTL4, PCNA, RHBDF1,
GET4, EXOSC10, FHL3, POLE, DERA, DNAJA4, ARMH3, RPGRIP1L, FBXO8, COX17, BASP1, GIN1, KLRC4, HLX, NUP93, PDCD7, CNIH3, MIR20A, ANKRD11, CDH4, DNM1, ADORA2B, EPM2AIP1, NINJ2, C7orf25,
ATF5, ADPRS, RPA2, NME3, ATP2A2, CORO7-PAM16, DORIP1, BLOC1S4, FKBP8, NENF, KAT2A, COL11A1, MIR497HG, DNMBP, EVA1B, FIRRM, PARP8, OSBPL2, MED21, MIR18A, LOC100132077, MECP2, MYL12A, ASL, KCTD12,
CCDC172, RTL10, AMMECR1L, FKBP1A-SDCBP2, NUAK2, MFN1, MPND, FUCA1, DOCK7, LRPPRC, ICE2, CASTOR2, RBM42, CHCT1, CRYBB2P1, COIL, C4BPB, DENR, MIR4721, MIR135B, PLGRKT, MIR4440, ADGRE2, EXOC3-AS1, RELL2,
LDAH, ICAM3, C3AR1, FAM151B, NUP153, CSTPP1, COL3A1, CEP68, PDLIM5, NUCB2, KCNS1, CIMIP6, PHKG2, RIF1, MEX3B, CHPF2, CDK5R1, CDC42EP5, OXCT2, PPP6R2, MIR663B, MED11, PILRB, C19orf73, MTERF2,
MAPK8IP2, B9D1, LHB, KIN, LMNB2, CACNA1E, PARP3, RTL8A, HARS2, RFC5, SACK1A, PDGFA, LYST, PPP1R35, ATG16L2, CDH2, CHCHD2, PPP4R4, CCDC61, ASAH2B, INSM2, CEP162, OLMALINC, PKN1, PIH1D2,
ECHDC3, RNF220, KLHL8, RNF214, ACOT4, GNAO1-AS1, CRIP1, MIR3529, FGF9, MIR1238, BEX3, CABYR, PPP6C, A1BG-AS1, ACBD3, ALK, DDX3Y, MAFA, HSD11B1L, MECR, GLIPR2, GAPVD1, CORO1C, FUS, LOC100505715,
AREL1, CHDH, CALB2, CAMSAP3, PTPRK, DCAF13, PCSK4, ATAD3B, CASP6, GSTT1, MTX2, KYAT3, ABHD10, DPP4, BTN2A2, BLOC1S5, OPLAH, FOXL2NB, PRR19, DEFB133, NPLOC4, F11, MRTFB, DOK3, AVL9,
CLASP1, NACAD, EEF1D, CENPO, MIR4515, C11ORF48, LINC00052, GEMIN2, KIAA0513, KATNB1, HDAC1, ATP2B4, INSYN2B, RAET1G, GATD3, FAAP24, NDUFV3, FAM222B, ACER3, COL4A2, BLVRB, AMN1, POU6F2, KCTD8, BOK,
LIMD1, DQX1, TSLIG3C, PTCD3, PLEKHF2, MDFIC, GPR137C, KCTD10, ANKRD39, HDHD2, RNF146, CAMKMT, GTF2IRD2B, FRG1, COQ4, IGFBP5, CARM1, MED1, PRCP, MIR561, NAP1L3, BRWD1-AS1, ALDH16A1, PUM1, RERE,
CPSF7, CCND1, MBTPS2, RNF13, RASA4CP, GALNT3, LPAR1, ATMIN, BIVM, CELSR1, PAK5, HDGFL2, CLPX, NHLRC2, BARD1, MBTD1, MYO18A, MXRA5, BCL9L, FRMD5, DHRS4, CDCP1, SLEAR, CXorf38, ABI3BP,
CRMP1, NDUFA12, LYPLA2, PAIP2B, MIR3912, ACTB, PAFAH2, RNF144A, MCPH1, GPRC5B, ING2, CFAP97, MMP25, CLIP4, MCTS1, SLF1, MAP4K3, HIF1AN, GPS1, AURKAIP1, METAP1D, ENY2, ISL1, PREPL, CMAHP,
IGF2BP3, GUSBP2, KHDC4, PES1, ABCA3, MVB12B, ARSD, SLC66A1, PPM1J, ISCA1, RAD9A, CEBPA, MAPK1, PATZ1, MIR1184-1, RP9, ANKHD1, GNRHR2, NADK, NSG2, FAS-AS1, H2BC4, DPCD, INAVA, POP4,
DVL3, BBS12, FRS3, HOXB9, NEIL3, RANBP2, BTN3A2, PGAM2, MRAP2, NEUROG2, ANO5, DTX3, FBXL16, HIP1, PRPF38B, PIP4K2B, DKKL1, ARHGAP27P1, ADAMTS3, PDRG1, CARS1, MGAT4B, ATL1, PEX5, IFI30,
CLUH, C8orf48, LOC81691, DPY30, DIP2B, MAEA, LUC7L2, KRT36, DHX34, CACNB3, RAB11FIP2, BRD9, C19orf48P, CPLANE1, EMX2OS, FAP, ORC6, H4C5, CCDC138, ERCC6L, JAM3, POTEF, ENHO, MIR3143, CTDP1,
HACD2, METRN, KCNE3, MFHAS1, PDE4DIP, CNP, PTGFRN, CLIP3, KCNJ5, CTXN1, FBLN7, HELZ, PCDHA9, NHS, GPR108, PPP1R14A, LSM4, ARHGEF37, CCDC34, MIR3928, CTNS, RGS5, C20orf96, POM121L2, CHEK2,
PDE4B, CHD8, INO80E, H2AC1, LLPH, PLXNA4, BRMS1, NAGA, OLA1, NTN1, RNF168, IL17RD, MAST3, LOC152225, RIMKLB, CLEC17A, NIBAN2, GGT7, FBXW4, FGF11, MAPDA, ADH5, MIR4715, RBM25, RUMY1,
NR3C2, DCC, AKR7A3, NOP2, REEP5, DYNC1LI2, NOL4, PREB, NCF2, MAPK15, GNB4, IPO7, LOC100289511, LOC100506083, C2orf68, DZANK1, LOC155060, GALK2, C19orf53, KRTCAP2, MIR3649, MYDGF, API5, AXIN1, ATXN10,
RMND5B, FZD4, HEBP1, PTK7, MIR4754, HNRNPL, KIAA0753, MIR1282, ATP6V1E1, CCDC184, FIBCD1, C8orf82, GNAS-AS1, PLCD3, LDLR, LYSMD1, PDCD6IP, CCNQ, PFKFB4, POLR2C, ATP6V1A, NDUFA2, LY86, KIF4A, E2F8,
DNASE1L2, ERMARD, CCDC24, LOC441242, DKK2, NAT9, PCMTD1, FAHD2A, NUP35, KIRREL2, TLNRD1, LOC647323, RAPGEF2, BAIAP3, CUTC, GTF3C4, CCDC15, GDF15, KCNN1, HSD11B2, ATP5F1C, LRRC20, FABP5, GMNN, PPP2R3B,
EFHC1, NT5DC3, CCDC9B, MYO1D, ECHDC2, POLR3B, RAB39B, FOXD1, PAK6, IER2, RBMS2, MSX2P1, DTNB, FAM86C2P, PTER, FGF5, MRPL36, PURB, IL1RAP, MARCHF7, IFT46, ATN1, RAET1E, GUSB, IP6K1,
AGMAT, AIF1L, CHMP4B, RNF167, ELF1, MICU3, DHRS13, ROPN1B, JAKMIP1, ATF4, CLEC2B, LRRC57, MIR99A, PRADC1, AGXT, GMDS, PTGS2, RAB3D, MTMR8, FGF14, NCR3LG1, GLDC, ELF3, ADCK5, QDPR,
MAPK1IP1L, HNRNPA2B1, GTF2IRD2, C14orf119, KLHDC10, LOC284395, POP1, CCDC13, RAB27B, APLP2, KIRREL1, HSPH1, ATP2A3, POLR2L, WASHC5, GKAP1, LOC100289561, MTRNR2L1, NAA60, MIR1469, EIF2AK2, GOT1, MAGEC2, RIC3, NDC1,
AKAP8, KANK1, KCTD6, ARL10, POPDC1-AS1, AGO4, NKX2-6, FNTB, MYL12B, MIR24-2, JPT2, POC1B, CNNM3, ENC1, CD99L2, GRM2, MIR3175, RLIG1, PPM1M, ENKUR, ENTPD3-AS1, MRPL27, ANKS3, NSRP1, GLT8D1,
LOC439994, DAZAP1, CSTF1, BTBD2, POLR2G, HMGCLL1, MIR3180-5, ALS2CL, PCDHAC1, FLVCR1-DT, BAD, HTR7, RC3H2, BICC1, PSENEN, INPP4B, NUCB1, CRBN, LSM5, MAP3K7, EPSTI1, BBS1, CRLF1, CRY2, PLXDC2,
F2R, GAR1, GPR61, GOLGA6L1, MIR9-2HG, BTBD19, GLS, MIR1284, H2AX, NPTX2, RNF113A, CD300A, MTMR11, S1PR3, BMPR1B, DDX20, ERCC8, ATM, H2BC18, ARHGEF40, FRRS1L, C11orf96, MAP2K7, CEP95, BLVRA,
CACNG4, CNIH4, RASGRP1, GIMAP1, MIR424, ADAMTS17, COQ10A, NOL3, PRSS12, CCDC120, OPA1, DIO3, ADIPOR1, RBM43, LEPR, NAF1, LASP1, H4C13, NUDT18, DIAPH2, NIPAL3, CHST4, BSG, BANP, AFG3L2,
GPBP1, CRACR2A, C16orf46, FANK1, FHIP1A, CPZ, CHMP1A, INPP5B, GTF3C5, C21orf91, CDH18, GOLGB1, RCAN1, CDK5RAP2, NBPF11, LNP1, HMGN5, LDB2, PIH1D1, EGFLAM, MTARC2, GTPBP8, PRMT2, EPHB2, SLC67A2,
MIR181A2HG, ATP6V0CP3, CIMAP1B, ANO6, NME2, ATL2, GOLGA6D, MIR4309, IZUMO4, LOC400940, LARS1, LRP8, INTS3, IQSEC3, GOLGA4, MAOB, CEBPB, NOP10, RBM5, FIGN, BCS1L, PGGHG, ACOT2, FAM177A1, ETAA1,
FAM117A, ARMC9, ARL15, BUB1B, MLXIP, PSMD14, PITPNM3, MRPS10, HEYL, PEX5L, CFH, GUSBP11, FBXO15, NAB1, LRP6, ANKRD40, HMGA2, CCDC8, EEF2K, PLAAT1, MICOS10, PCSK1N, ANKS1B, EMG1, CCP110,
KCND2, NOMO3, NSUN5, POLR2J2, ENPP4, PRPF18, RABGGTB, ITM2C, MTF2, GPRC5A, BOD1L1, PRTFDC1, ARHGDIB, FHL1, MDGA2, ADSL, HNRNPR, AKIP1, H4C12, JARID2, TENT5D, RBM48, RNASEH2B, CDC37, C8orf33,
PTGIS, EFCAB14, GPX1, HAR1A, GNL3L, ENDOD1, EEF1E1-BLOC1S5, AIDA, CRLF3, CFAP184, AFG3L1P, FBXO40, ANKRD52, RAB11FIP5, CPAMD8, ARRDC2, PSMD1, MSANTD1, LOC100507194, BAGE4, DCAF6, DPAGT1, FAM216A, BCAM, ATP6V0E1
